Set: 20012501-Table2
Species: Homo sapiens
Database: Harmonizome dataset GeneSigDB Published Gene Signatures
Study: PMID:20012501
Link: http://genesigdb.org/genesigdb/signaturedetail.jsp?signatureId=20012501-Table2
Set type: PubMedID
Association: gene-PubMedID associations by PubMedID of publication reporting gene signature
Measurement: association by data aggregation

Genes (19):
- C10orf95 (chromosome 10 open reading frame 95)
- CHCHD3 (coiled-coil-helix-coiled-coil-helix domain containing 3)
- CKB (creatine kinase B)
- CTF1 (cardiotrophin 1)
- CYP2W1 (cytochrome P450 family 2 subfamily W member 1)
- FIBP (FGF1 intracellular binding protein)
- GDNF (glial cell derived neurotrophic factor)
- GRPEL1 (GrpE like 1, mitochondrial)
- LMBR1 (limb development membrane protein 1)
- LTBP3 (latent transforming growth factor beta binding protein 3)
- MC5R (melanocortin 5 receptor)
- PROK1 (prokineticin 1)
- RNF186 (ring finger protein 186)
- RPSA (ribosomal protein SA)
- STRBP (spermatid perinuclear RNA binding protein)
- TXN (thioredoxin)
- WDR48 (WD repeat domain 48)
- ZBTB1 (zinc finger and BTB domain containing 1)
- ZIC3 (Zic family zinc finger 3)
